# regulation of fever generation

Organism: Homo sapiens
Source: Gene Ontology annotations
Aspect: biological process
Evidence codes: IEA electronic annotation; ISS sequence or structural similarity

Any process that modulates the rate or extent of fever generation.

Genes annotated directly (2):
- EDNRB (endothelin receptor type B): involved in, IEA
- PTGES (prostaglandin E synthase): involved in, ISS; IEA

Further genes annotated to more specific terms (6):
IL1B PTGER3 PTGS2 TNF TNFRSF11A TNFSF11

Identifier: GO:0031620
Synonyms: regulation of pyrexia
Parent terms: is a regulation of acute inflammatory response; is a regulation of heat generation
Regulates: regulates fever generation
Child terms with annotated genes: positive regulation of fever generation (6)
